microtubule cytoskeleton
Drosophila melanogaster, FlyBase phenotype annotations (phenotypic class, or the anatomical structure affected)

Genes whose perturbation gives this phenotype (2):
- spn-F (spn-F): spn-F<unspecified> PMID:16540510
- Rab6 (Rab6): Rab6<D23D> (germ-line clone) PMID:17329360
